filopodium assembly
Dictyostelium discoideum, Gene Ontology annotations

The assembly of a filopodium, a thin, stiff protrusion extended by the leading edge of a motile cell such as a crawling fibroblast or amoeba, or an axonal growth cone.

Identifier: GO:0046847
Parent terms: is a plasma membrane bounded cell projection assembly
Aspect: biological process
Evidence codes: IEA electronic annotation; IGI genetic interaction; IMP mutant phenotype

Genes annotated directly (16):
- napA (component of SCAR regulatory complex): acts upstream of or within, IMP PMID:28889942
- rab21 (Rab GTPase): acts upstream of or within, IMP PMID:15962002
- abiA (component of SCAR regulatory complex): acts upstream of or within, IMP PMID:28889942
- myoI (class VII unconventional myosin): acts upstream of or within, IMP PMID:11267868; IMP PMID:27911821
- hspc300 (component of SCAR regulatory complex): acts upstream of or within, IMP PMID:28889942
- zizB (DOCK family protein): acts upstream of or within, IMP PMID:22366457
- mhcA (myosin II heavy chain): involved in, IMP PMID:15855234
- myoC (class I myosin): acts upstream of or within, IGI with myoB PMID:8522584
- wipA (WH2 domain-containing protein): acts upstream of or within, IMP PMID:16899512
- limF (LIM-type zinc finger-containing protein): acts upstream of or within, IMP PMID:15962002 | involved in, IEA
- pirA (component of SCAR regulatory complex): acts upstream of or within, IMP PMID:28889942
- vasP (vasodilator-stimulated phosphoprotein): acts upstream of or within, IMP PMID:12388544; IMP PMID:16675552
- forH (actin binding protein): acts upstream of or within, IMP PMID:15908944
- myoB (class I myosin): acts upstream of or within, IGI with myoA, myoC PMID:8522584
- rasG (Ras GTPase): acts upstream of or within, IMP PMID:10906762
- ChLim (LIM-type zinc finger-containing protein): acts upstream of or within, IMP PMID:15962002 | involved in, IEA
